pasireotide
Homo sapiens, DrugCentral

Targets (4):
- SSTR1 (somatostatin receptor 1): agonist; mechanism of action; pIC50 8; gpcr
- SSTR2 (somatostatin receptor 2): agonist; mechanism of action; pIC50 9; gpcr
- SSTR3 (somatostatin receptor 3): agonist; mechanism of action; pIC50 8.8; gpcr
- SSTR5 (somatostatin receptor 5): agonist; mechanism of action; pIC50 9.8; gpcr
